Gene set: hsa-miR-4525
Species: Homo sapiens
Database: Harmonizome dataset TargetScan Predicted Conserved microRNA Targets
Link: http://www.targetscan.org/cgi-bin/targetscan/vert_70/targetscan.cgi?mirg=hsa-miR-4525
Set type: microRNA
Association: target gene-microRNA associations predicted using conserved miRNA seed sequences
Measurement: association by computational motif search

Genes (56):
- INAVA (innate immunity activator)
- SLC13A3 (solute carrier family 13 member 3)
- NFIX (nuclear factor I X)
- PLK3 (polo like kinase 3)
- ATF7 (activating transcription factor 7)
- NONO (non-POU domain containing octamer binding)
- BAIAP2 (BAR/IMD domain containing adaptor protein 2)
- LPGAT1 (lysophosphatidylglycerol acyltransferase 1)
- ARAF (A-Raf proto-oncogene, serine/threonine kinase)
- CLIP2 (CAP-Gly domain containing linker protein 2)
- PPT2 (palmitoyl-protein thioesterase 2)
- DNAJC16 (DnaJ heat shock protein family (Hsp40) member C16)
- HOXB3 (homeobox B3)
- AIFM3 (AIF family member 3)
- CRTAP (cartilage associated protein)
- HEXIM1 (HEXIM P-TEFb complex subunit 1)
- LGALS9 (galectin 9)
- HDAC9 (histone deacetylase 9)
- DESI2 (desumoylating isopeptidase 2)
- STK16 (serine/threonine kinase 16)
- PKNOX2 (PBX/knotted 1 homeobox 2)
- ISL1 (ISL LIM homeobox 1)
- SSX2IP (SSX family member 2 interacting protein)
- UBTF (upstream binding transcription factor)
- SZRD1 (SUZ RNA binding domain containing 1)
- FST (follistatin)
- EPOP (elongin BC and polycomb repressive complex 2 associated protein)
- TCEANC2 (transcription elongation factor A N-terminal and central domain containing 2)
- ITSN1 (intersectin 1)
- LPCAT3 (lysophosphatidylcholine acyltransferase 3)
- GIT1 (GIT ArfGAP 1)
- NCDN (neurochondrin)
- MPZ (myelin protein zero)
- DTNB (dystrobrevin beta)
- ARID1A (AT-rich interaction domain 1A)
- MYH14 (myosin heavy chain 14)
- NALF2 (NALCN channel auxiliary factor 2)
- TMEM63B (transmembrane protein 63B)
- KIFC2 (kinesin family member C2)
- SKAP2 (src kinase associated phosphoprotein 2)
- PRCD (photoreceptor disc component)
- SOX12 (SRY-box transcription factor 12)
- SCNM1 (sodium channel modifier 1)
- TNFAIP8L2-SCNM1 (TNFAIP8L2-SCNM1 readthrough)
- CELF3 (CUGBP Elav-like family member 3)
- CAPN6 (calpain 6)
- POMT2 (protein O-mannosyltransferase 2)
- LGALS8 (galectin 8)
- RIMOC1 (RAB7A interacting MON1-CCZ1 complex subunit 1)
- MEX3A (mex-3 RNA binding family member A)
- BSN (bassoon presynaptic cytomatrix protein)
- CCDC97 (coiled-coil domain containing 97)
- RND2 (Rho family GTPase 2)
- RIMBP2 (RIMS binding protein 2)
- DENND5B (DENN domain containing 5B)
- BMF (Bcl2 modifying factor)
